Organism: Macaca mulatta
Source: Gene Ontology annotations
Aspect: biological process
Evidence codes: IEA electronic annotation

Genes annotated directly (2):
- PARK7 (Parkinsonism associated deglycase): involved in, IEA
- TREM2 (triggering receptor expressed on myeloid cells 2): involved in, IEA

Further genes annotated to more specific terms (12):
- AKT1 (AKT serine/threonine kinase 1)
- ATF4 (activating transcription factor 4)
- CTNNB1 (catenin beta 1)
- FBXW7 (F-box and WD repeat domain containing 7)
- HIF1A (hypoxia inducible factor 1 subunit alpha)
- IL10 (interleukin 10)
- MCL1 (MCL1 apoptosis regulator, BCL2 family member)
- NONO (non-POU domain containing octamer binding)
- PINK1 (PTEN induced kinase 1)
- PRKN (parkin RBR E3 ubiquitin protein ligase)
- PYCR1 (pyrroline-5-carboxylate reductase 1)
- WNT1 (Wnt family member 1)

GO term: regulation of oxidative stress-induced neuron intrinsic apoptotic signaling pathway
Any process that modulates the frequency, rate or extent of oxidative stress-induced neuron intrinsic apoptotic signaling pathway.
Identifier: GO:1903376
Synonyms: regulation of neuron intrinsic apoptotic signaling pathway in response to oxidative stress
Parent terms: is a regulation of neuron apoptotic process; is a regulation of oxidative stress-induced intrinsic apoptotic signaling pathway
Regulates: regulates neuron intrinsic apoptotic signaling pathway in response to oxidative stress
Child terms with annotated genes: negative regulation of oxidative stress-induced neuron intrinsic apoptotic signaling pathway (11); positive regulation of oxidative stress-induced neuron intrinsic apoptotic signaling pathway (2); regulation of hydrogen peroxide-induced neuron intrinsic apoptotic signaling pathway (3)
